DAZAP2
Homo sapiens, miEAA, NPInter mature

microRNAs (181):
hsa-miR-559 hsa-miR-500b-5p hsa-miR-548n hsa-miR-519a-3p hsa-miR-520a-3p hsa-miR-590-3p hsa-miR-338-3p hsa-miR-369-3p hsa-miR-921 hsa-miR-620 hsa-miR-548c-3p hsa-miR-26a-1-3p hsa-miR-4295 hsa-miR-302b-3p hsa-miR-196a-3p hsa-miR-877-3p hsa-miR-101-3p hsa-miR-3121-3p hsa-miR-378b hsa-miR-1294 hsa-miR-3151-5p hsa-miR-939-5p hsa-miR-1243 hsa-miR-507 hsa-miR-3166
hsa-miR-1271-5p hsa-miR-548a-5p hsa-miR-607 hsa-miR-296-3p hsa-miR-197-3p hsa-miR-500a-3p hsa-miR-520c-3p hsa-miR-511-5p hsa-miR-10a-3p hsa-miR-513a-3p hsa-miR-548u hsa-miR-889-3p hsa-miR-34b-3p hsa-miR-136-3p hsa-miR-455-3p hsa-miR-518a-3p hsa-miR-504-5p hsa-miR-485-3p hsa-miR-34c-3p hsa-miR-527 hsa-miR-3120-3p hsa-miR-181b-5p hsa-miR-545-3p hsa-miR-630 hsa-miR-422a
hsa-miR-3173-3p hsa-miR-1299 hsa-miR-675-3p hsa-miR-4282 hsa-miR-302e hsa-miR-557 hsa-miR-520e-3p hsa-miR-4290 hsa-miR-125b-2-3p hsa-miR-513b-5p hsa-miR-6504-3p hsa-miR-100-5p hsa-miR-502-3p hsa-miR-2116-3p hsa-miR-96-3p hsa-miR-519e-3p hsa-miR-924 hsa-miR-33a-3p hsa-miR-181c-3p hsa-miR-20a-3p hsa-miR-3074-3p hsa-miR-3163 hsa-miR-155-3p hsa-miR-150-3p hsa-miR-324-3p
hsa-miR-548o-3p hsa-miR-944 hsa-miR-519c-3p hsa-miR-330-3p hsa-miR-760 hsa-miR-544a hsa-miR-27a-3p hsa-miR-3140-3p hsa-miR-362-3p hsa-miR-549a-3p hsa-miR-410-3p hsa-miR-378a-3p hsa-miR-1470 hsa-miR-3200-3p hsa-miR-548d-3p hsa-miR-548h-5p hsa-miR-372-3p hsa-miR-452-3p hsa-miR-221-3p hsa-miR-551b-3p hsa-miR-641 hsa-miR-30e-3p hsa-miR-146b-3p hsa-miR-3145-3p hsa-miR-3150a-3p
hsa-miR-556-3p hsa-miR-658 hsa-miR-520d-3p hsa-miR-1258 hsa-miR-501-3p hsa-miR-616-3p hsa-miR-548i hsa-miR-32-3p hsa-miR-587 hsa-miR-7-2-3p hsa-miR-431-3p hsa-miR-4272 hsa-miR-181a-3p hsa-miR-92a-2-5p hsa-miR-4328 hsa-miR-192-3p hsa-miR-182-3p hsa-miR-3681-3p hsa-miR-141-3p hsa-miR-302d-3p hsa-miR-132-3p hsa-miR-216a-3p hsa-miR-378c hsa-miR-568 hsa-miR-1323
hsa-miR-4280 hsa-miR-1915-3p hsa-miR-4327 hsa-miR-302c-3p hsa-miR-1270 hsa-miR-548p hsa-miR-323a-3p hsa-miR-4262 hsa-miR-2115-3p hsa-miR-1224-3p hsa-miR-767-3p hsa-miR-30a-3p hsa-miR-302a-3p hsa-miR-144-3p hsa-miR-340-3p hsa-miR-665 hsa-miR-140-3p hsa-miR-489-3p hsa-miR-2054 hsa-miR-593-3p hsa-miR-186-3p hsa-miR-1264 hsa-miR-137-3p hsa-miR-491-3p hsa-miR-373-3p
hsa-miR-181d-5p hsa-miR-548w hsa-miR-548b-3p hsa-miR-1976 hsa-miR-633 hsa-miR-27b-3p hsa-miR-215-5p hsa-miR-515-3p hsa-miR-6884-5p hsa-miR-146a-3p hsa-miR-642a-5p hsa-miR-891b hsa-miR-499a-3p hsa-miR-26b-3p hsa-miR-128-3p hsa-miR-126-3p hsa-miR-589-3p hsa-miR-222-3p hsa-miR-3130-3p hsa-miR-548j-5p hsa-miR-26a-2-3p hsa-miR-143-3p hsa-miR-520b-3p hsa-miR-582-3p hsa-miR-519b-3p
hsa-miR-4307 hsa-miR-21-3p hsa-miR-1297 hsa-miR-212-3p hsa-miR-3128 hsa-miR-203a-3p
